Deep Vein Thrombosis
Homo sapiens, DisGeNET, curated associations

UMLS: C0149871
Class: Disease or Syndrome

Associated genes (21):
- SERPINC1 (serpin family C member 1): score 0.50; CTD; 3 papers
- F2 (coagulation factor II, thrombin): score 0.50; CTD; 3 papers
- F5 (coagulation factor V): score 0.50; CTD; 5 papers
- MTHFR (methylenetetrahydrofolate reductase): score 0.50; CTD; 1 papers
- PROC (protein C, inactivator of coagulation factors Va and VIIIa): score 0.50; CTD; 2 papers
- F13A1 (coagulation factor XIII A chain): score 0.41; CTD; 1 papers
- F3 (coagulation factor III, tissue factor): score 0.40; CTD; 1 papers
- TFPI (tissue factor pathway inhibitor): score 0.37; CTD; 1 papers
- PLG (plasminogen): score 0.36; CTD; 1 papers
- PLAT (plasminogen activator, tissue type): score 0.33; CTD; 3 papers
- EPO (erythropoietin): score 0.32; CTD; 2 papers
- JAK2 (Janus kinase 2): score 0.32; CTD; 1 papers
- KDR (kinase insert domain receptor): score 0.32; CTD; 1 papers
- LPA (lipoprotein(a)): score 0.32; CTD; 1 papers
- SERPINA10 (serpin family A member 10): score 0.31; CTD; 1 papers
- CSF2 (colony stimulating factor 2): score 0.30; CTD; 1 papers
- F7 (coagulation factor VII): score 0.30; CTD; 1 papers
- F8 (coagulation factor VIII): score 0.30; CTD; 1 papers
- F13B (coagulation factor XIII B chain): score 0.30; CTD; 1 papers
- PLAU (plasminogen activator, urokinase): score 0.30; CTD; 4 papers
- PIGM (phosphatidylinositol glycan anchor biosynthesis class M): score 0.30; CTD; 1 papers
